Organism: Homo sapiens
Source: Harmonizome dataset CTD Gene-Disease Associations
Set type: disease
Association: gene-disease associations by manual literature curation
Measurement: association by literature curation

Genes (12):
PHACTR1, MGR4, MEF2D, CALCA, TRPM8, TAC1, LRP1, ASTN2, IFNG, TNF, AGT, KNG1

Set: Migraine without Aura
A migraine that is characterized by migraine headaches that are not accompanied by an aura. (Human Disease Ontology, DOID_12783)
Link: http://ctdbase.org/detail.go?type=disease&acc=MESH:D020326
